# UDP-galactose:glucosylceramide beta-1,4-galactosyltransferase activity (GO:0008489)

Organism: Homo sapiens
Source: miEAA, GO Annotations indirect mature

microRNAs (64):
hsa-miR-1237-3p, hsa-miR-124-3p, hsa-miR-1248, hsa-miR-1265, hsa-miR-1343-5p, hsa-miR-139-3p, hsa-miR-152-3p, hsa-miR-185-5p, hsa-miR-190a-3p, hsa-miR-192-5p, hsa-miR-205-5p, hsa-miR-215-5p, hsa-miR-2278, hsa-miR-299-3p, hsa-miR-29b-3p, hsa-miR-30a-5p, hsa-miR-30b-5p, hsa-miR-30c-5p, hsa-miR-30d-5p, hsa-miR-30e-5p, hsa-miR-3150a-3p, hsa-miR-3151-5p, hsa-miR-3175, hsa-miR-329-3p, hsa-miR-335-5p,
hsa-miR-34a-5p, hsa-miR-3617-5p, hsa-miR-362-3p, hsa-miR-3667-3p, hsa-miR-3941, hsa-miR-4306, hsa-miR-4447, hsa-miR-4472, hsa-miR-4495, hsa-miR-4524b-3p, hsa-miR-4644, hsa-miR-4764-5p, hsa-miR-4789-3p, hsa-miR-4789-5p, hsa-miR-491-5p, hsa-miR-5011-5p, hsa-miR-502-3p, hsa-miR-503-5p, hsa-miR-5195-5p, hsa-miR-551b-5p, hsa-miR-561-5p, hsa-miR-603, hsa-miR-641, hsa-miR-6731-5p, hsa-miR-6734-3p,
hsa-miR-6742-5p, hsa-miR-6763-5p, hsa-miR-6796-5p, hsa-miR-6825-5p, hsa-miR-6830-5p, hsa-miR-6868-3p, hsa-miR-6881-5p, hsa-miR-6888-5p, hsa-miR-7844-5p, hsa-miR-8085, hsa-miR-8485, hsa-miR-873-3p, hsa-miR-9-3p, hsa-miR-939-5p
